Organism: Homo sapiens
Source: Probes & Drugs

Targets (4):
- ITGA4 (integrin subunit alpha 4): cellular pActivity 8.55
- ITGAV (integrin subunit alpha V): biochemical pActivity 6.38
- ITGB1 (integrin subunit beta 1): biochemical pActivity 6.38
- ITGB7 (integrin subunit beta 7): cellular pActivity 9.12

Compound: TR-14035
